Organism: Homo sapiens
Source: Human Phenotype Ontology gene annotations

Genes with this phenotype in their diseases (3):
- DNAJC21 (DnaJ heat shock protein family (Hsp40) member C21): Shwachman-Diamond syndrome 1 (OMIM:260400)
- SBDS (SBDS ribosome maturation factor): Shwachman-Diamond syndrome 1 (OMIM:260400)
- SRP54 (signal recognition particle 54): Shwachman-Diamond syndrome 1 (OMIM:260400)

Phenotype: Irregular ossification at anterior rib ends
Identifier: HP:0006598
Parent terms: is a Abnormal rib ossification
